Transcription factor: ZNF397 (zinc finger protein 397)
Species: Homo sapiens
Database: ChEA3 tissue library, adipose
Content: genes co-expressed with the factor in samples of this tissue

Co-expressed genes (300):
ZNF37BP, NEK5, SETD2, TIPE1, DCAF16, CEP63, FAM135A, ARHGAP42, COL28A1, HNRNPA1P54, RASAL2, ZNF26, NEK4, CHORDC1, MEFV, USP8, CHD2, IZUMO1, VPS53, CFAP91, CLVS1, NLGN1, DDI2, LRRC37A11P, RAB2B,
NPHP3-ACAD11, CLEC18A, RP11-175P19.2, MBNL3, RC3H1, LMOD3, MRTFB, SLC2A3P1, NEMF, ARHGEF3, DDX60L, FAM76B, SULT1C4, RNF103-CHMP3, FAM111A, MFAP1, RTN1, RNF169, EVI5, FBXL9P, WDR75, IRF2, ABCC9, IGHVII-30-43, TAF5L,
OBSCN, INTU, ZFAND4, KLHL30, FEM1B, ZSWIM7, MTCO3P12, PPP4R3B, SYT17, NSD1, AURKB, MRPL42, RP11-252A24.2, UBN2, TJP1, TOP2B, ACTRT3, MACC1, BAG4, CPAMD8, WASL, YIPF4, TMEM192, SERHL2, RASA1,
WHAMMP2, CAPRIN2, ZNF506, RAB11FIP2, NOCT, VPS36, POLR2D, CFLAR, RPS6KA5, LRFN3, AGAP2, ZBTB8A, MECP2, KLRD1, CEP43, ZNF431, RBL2, XRRA1, PHC3, GRIA3, SPECC1, SLC25A24, POU2F1, ZBTB25, FLT4,
SPEF2, HLA-DQA1, PAWR, LRRFIP1, AGO3, PURA, ODF2L, KIR3DX1, OTUD7B, ITSN1, FIGN, ATXN7, ICA1L, ABHD18, CLIP1, SLC8A1, ZC3H11A, ZBTB4, GABPB2, ZSCAN30, GPALPP1, PATJ, ZC3H8, USP40, ZNF571,
MARF1, TARDBP, RBM28, ZNF519, MDM4, HAUS3, UTRN, NOPCHAP1, TET2, CEP126, ANK3, TRMT10B, PCDH9, ZNF445, PCM1, RP11-307A17.2, ZFP14, PPP1R12A, ENY2, THRB, FILIP1, GOLGB1, NHLRC2, ZNF791, STARD9,
FAM47E, FAM241A, SLTM, HYCC2, ZNF273, SAG, SLFN12L, C12orf76, BAK1, CDKL5, PHIP, GRIN2B, EXPH5, SCN3B, RNF152, TFDP2, CASP10, DAAM1, CHST5, ZNF891, ABT1, SCIN, TCEANC2, ZNF562, SHOC2,
SCAI, GOLGA4, SACK1F, KLHL3, CENPC, N4BP2L2, SIK2, ASB3, OLA1P3, FTO, KLF8, OGA, ZBTB8B, FBXO48, PLD1, CAMK1D, NKTR, CAPS2, AP4S1, FAM120C, SLC35A3, GOLGA8R, MASP2, HELB, ELK4,
CYB5R4, TNRC6C, RBM25, CATSPER2, SLFN13, KYNU, IKZF3, MPHOSPH8, MGAT4C, FAM13A, ATXN3, CCDC125, NCOA1, ZNF662, ARID4A, WDPCP, NHSL2, KIAA1328, LCMT2, PHACTR4, CCDC170, KANK4, LNPEP, SHC4, TTC7B,
EPB41L4A, LEPR, ZNF101, SLC31A2, SRSF4, SULT1A4, ZNF347, LCLAT1, NBR1, SMARCA2, IHO1, SHPRH, RICTOR, GALR1, IQSEC1, THAP5, CYB5R5, ZNF439, AFF1, GK5, CEP112, PCDHA4, CACNA1D, CCDC30, PRRC2C,
SSBP2, LYST, ZNF302, SMOX, MPV17L, FBXL20, PAGR1, TRIM66, MOB3B, GTF2I, LIFR, RP11-44M6.3, GNA13, ANKRD12, DCLK1, TRIM33, KIF6, MTO1, PREX2, DGKE, NSRP1, CYP3A5, KAT6A, SENP7, NEGR1,
HEATR5A, HYKK, REL, FGF13, NCBP3, KLHL33, SOX6, USF3, LRRC74B, CREBRF, FRK, TRIM56, KLHL6, HTN1, PRR20A, PRR20B, PRR20D, PRR20E, BCLAF3, ORC6, EPB41L2, ZNF559, ZNF587, ABLIM1, THUMPD1
